# axonemal dynein complex

Organism: Xenopus laevis
Source: Gene Ontology annotations
Aspect: cellular component
Evidence codes: IEA electronic annotation

A dynein complex found in eukaryotic cilia and flagella; the motor domain heads interact with adjacent microtubules to generate a sliding force which is converted to a bending motion.

Genes annotated directly: part of, IEA (4):
drc2.S, dnah12.L, dnah3.S, drc1.L

Further genes annotated to more specific terms (1):
- dnaaf19.L (dynein axonemal assembly factor 19 L homeolog)

Identifier: GO:0005858
Parent terms: is a dynein complex; part of axoneme
Child terms with annotated genes: outer dynein arm (1)
